# BL2257 (PRKRIR)

Organism: Homo sapiens
Source: Harmonizome dataset NURSA Protein Complexes
Set type: protein complex
Association: protein-protein complex associations by identification of protein in complex recovered using IP-MS
Measurement: protein complex by immuno-precipitation followed by mass spectrometry

Genes (86):
- CCT3 (chaperonin containing TCP1 subunit 3)
- FLG2 (filaggrin 2)
- YWHAE (tyrosine 3-monooxygenase/tryptophan 5-monooxygenase activation protein epsilon)
- SMC2 (structural maintenance of chromosomes 2)
- HCFC1 (host cell factor C1)
- PFKP (phosphofructokinase, platelet)
- EEF1A2 (eukaryotic translation elongation factor 1 alpha 2)
- THAP12 (THAP domain containing 12)
- C4B (complement C4B (Chido/Rodgers blood group))
- RPLP0 (ribosomal protein lateral stalk subunit P0)
- HSPA8 (heat shock protein family A (Hsp70) member 8)
- HSPA1L (heat shock protein family A (Hsp70) member 1 like)
- ELOC (elongin C)
- STAT3 (signal transducer and activator of transcription 3)
- RBMXL1 (RBMX like 1)
- ZNF574 (zinc finger protein 574)
- GTF2I (general transcription factor IIi)
- HSPA6 (heat shock protein family A (Hsp70) member 6)
- HSPA5 (heat shock protein family A (Hsp70) member 5)
- FLNA (filamin A)
- TOP2A (DNA topoisomerase II alpha)
- PRPF39 (pre-mRNA processing factor 39)
- HSP90AB1 (heat shock protein 90 alpha family class B member 1)
- LMNA (lamin A/C)
- PRDX1 (peroxiredoxin 1)
- DDX17 (DEAD-box helicase 17)
- PTBP1 (polypyrimidine tract binding protein 1)
- DDX39A (DExD-box helicase 39A)
- HSPA2 (heat shock protein family A (Hsp70) member 2)
- HNRNPK (heterogeneous nuclear ribonucleoprotein K)
- NACC1 (nucleus accumbens associated 1)
- RAD50 (RAD50 double strand break repair protein)
- PKM (pyruvate kinase M1/2)
- CCT5 (chaperonin containing TCP1 subunit 5)
- ALDOA (aldolase, fructose-bisphosphate A)
- DSP (desmoplakin)
- RUVBL2 (RuvB like AAA ATPase 2)
- DDX41 (DEAD-box helicase 41)
- PLEKHG4B (pleckstrin homology and RhoGEF domain containing G4B)
- ACTG1 (actin gamma 1)
- ANAPC7 (anaphase promoting complex subunit 7)
- PCBP2 (poly(rC) binding protein 2)
- MSH6 (mutS homolog 6)
- CCAR2 (cell cycle and apoptosis regulator 2)
- TUBB7P (tubulin beta 7 pseudogene)
- FASN (fatty acid synthase)
- EFTUD2 (elongation factor Tu GTP binding domain containing 2)
- HSP90AA1 (heat shock protein 90 alpha family class A member 1)
- KHSRP (KH-type splicing regulatory protein)
- RUVBL1 (RuvB like AAA ATPase 1)
- TUBB6 (tubulin beta 6 class V)
- DLAT (dihydrolipoamide S-acetyltransferase)
- PUF60 (poly(U) binding splicing factor 60)
- TUBB2A (tubulin beta 2A class IIa)
- DLST (dihydrolipoamide S-succinyltransferase)
- TUBA3E (tubulin alpha 3e)
- RIF1 (replication timing regulatory factor 1)
- U2AF1 (U2 small nuclear RNA auxiliary factor 1)
- DBT (dihydrolipoamide branched chain transacylase E2)
- NUMA1 (nuclear mitotic apparatus protein 1)
- ACTL6A (actin like 6A)
- DCD (dermcidin)
- CSTA (cystatin A)
- PCBP1 (poly(rC) binding protein 1)
- RPL11 (ribosomal protein L11)
- TARDBP (TAR DNA binding protein)
- FAT1 (FAT atypical cadherin 1)
- ARHGAP6 (Rho GTPase activating protein 6)
- TUBB4B (tubulin beta 4B class IVb)
- EIF4A2 (eukaryotic translation initiation factor 4A2)
- TOP2B (DNA topoisomerase II beta)
- RAB33B (RAB33B, member RAS oncogene family)
- PRPF19 (pre-mRNA processing factor 19)
- MATR3 (matrin 3)
- PDHX (pyruvate dehydrogenase complex component X)
- EEF1A1 (eukaryotic translation elongation factor 1 alpha 1)
- LMNB2 (lamin B2)
- PARP1 (poly(ADP-ribose) polymerase 1)
- TUBB (tubulin beta class I)
- GAPDH (glyceraldehyde-3-phosphate dehydrogenase)
- CUL4A (cullin 4A)
- GTF2IRD2B (GTF2I repeat domain containing 2B)
- HSPA1B (heat shock protein family A (Hsp70) member 1B)
- PCDHAC1 (protocadherin alpha subfamily C, 1)
- CNOT1 (CCR4-NOT transcription complex subunit 1)
- HNRNPU (heterogeneous nuclear ribonucleoprotein U)
